Organism: Homo sapiens
Source: Enrichr library Rare Diseases AutoRIF ARCHS4 Predictions
Set type: genes associated with a disease
Resource: https://amp.pharm.mssm.edu/geneshot/

Genes (200):
BAG4, EYA3, HERC1, LIN7C, PHKG1, ZDHHC2, CPEB4, SLK, TOR1AIP2, BLTP1, TOPBP1, USP25, RESF1, ENPP2, DCP2, PRDX3, FNDC3A, PHTF2, UBR2, TSPYL1, THUMPD1, USP24, DOCK5, LCLAT1, NAA20,
MOB1B, SP3, RFX6, PDS5A, SPG11, NIN, CLOCK, TMEM33, RIF1, UBE4A, RAP2C, TNKS2, PAPOLA, MPHOSPH9, SSH2, BIRC6, WASHC4, RP11-460G11.2, SAR1B, MIER1, OCLN, SKIC3, ZBTB37, ASCC3, EPB41,
ZNF24, ELL2, CRYBA2, DST, IPO5, PALS2, IARS1, SCG5, GCH1, ZNF451, NIBAN1, TCP11L2, MGA, SNX13, RALGAPA1, PCNX1, DNAJC3, PTAR1, SMCHD1, SLC30A8, G3BP1, ABCE1, KIAA0232, CD46, HIPK3,
MKLN1, EDEM3, SCAF11, USP34, ATR, TMEM263, AHCTF1, DNAJC16, SEC22B, COPB1, CNOT1, PDS5B, HIGD1A, JMJD1C, TLK1, WNK1, ZFX, SRBD1, ZC3H11A, ANXA7, DCUN1D1, RANBP2, GPBP1, PCM1, ARFGEF3,
HECTD1, LARP4, UBR5, HAPSTR1, CFC1, CDC42BPA, TM4SF4, WAPL, BACH1, SACS, TTR, PRR14L, CHGB, REEP3, LRRK2, SSR1, PRKDC, RBM27, MAN1A1, USP15, QPCT, MYSM1, MAP3K2, WDFY3, AQR,
AEBP2, EIF2S3, RIN2, PEMT, VCPIP1, RICTOR, TMED4, AP000769.1, STAG1, UBA6, SORL1, SP1, PANK3, XPO1, PPP1CB, LRP6, ZNF510, TXLNA, CEP350, SPOPL, USO1, DICER1, OPA1, VPS13C, N4BP2L2,
MED13, HEATR1, ARID2, SLC7A8, MACF1, SCGN, LARP4B, UBR3, PCSK2, TRIP12, LRPPRC, ATM, DMXL1, CYSTM1, INO80D, GLS, HLTF, XRCC5, ERBIN, CPE, CSNK1A1, RNF169, CACUL1, PPM1A, PRELID3B,
ARFGEF1, NIPBL, MYCBP2, MTMR7, SCGB2A1, SLC38A4, SOS2, UFL1, LPGAT1, NSD1, PCMTD1, STRN, DIP2B, CPNE8, ERO1B, SSX2IP, FNIP1, GCG, MDN1, STXBP5, SEC31A, SMG1, REV3L, PPP6R3, EIF4B

Set: Rectal cancer childhood
